Set: negative regulation of organ growth (GO:0046621)
Species: Drosophila melanogaster
Database: FlyEnrichr library GO Biological Process 2018
Set type: genes annotated to a Gene Ontology biological process

Genes (19):
- Fbxl7 (F-box and leucine-rich repeat protein 7)
- Capr (Caprin)
- Tao (Tao)
- Tsc1 (Tsc1)
- kibra (kibra)
- TSG101 (Tumor susceptibility gene 101)
- crb (crumbs)
- scrib (scribble)
- Fmr1 (Fragile X messenger ribonucleoprotein 1)
- wts (warts)
- hpo (hippo)
- ex (expanded)
- sav (salvador)
- gig (gigas)
- rin (rasputin)
- lig (lingerer)
- ft (fat)
- Pten (Phosphatase and tensin homolog)
- Mer (Merlin)
